# xanthinuria type II

Organism: Danio rerio
Source: Alliance of Genome Resources disease annotations
Evidence codes: IEA electronic annotation

A xanthinuria characterized by deficiency of xanthine dehydrogenase and aldehyde oxidase that has material basis in homozygous or compound heterozygous mutation in the MOCOS gene on chromosome 18q12.

Associated genes (1):
- mocos (molybdenum cofactor sulfurase): implicated via orthology, IEA based on MOCOS (Hsa), Mocos (Mmu)

Identifier: DOID:0070453
Synonyms: combined deficiency of xanthine dehydrogenase and aldehyde oxidase; MOCOS-RELATED CONDITION; XAN2; xanthinuria type 2
Parent terms: is a xanthinuria
